GO term: allatostatin receptor activity
Species: Drosophila melanogaster
Database: Gene Ontology annotations
Description: Combining with allatostatin to initiate a change in cell activity.
Identifier: GO:0008261
Parent terms: is a G protein-coupled peptide receptor activity
Aspect: molecular function
Evidence codes: IDA direct assay; IPI physical interaction; ISS sequence or structural similarity

Genes annotated directly (5):
- CCHa1-R (CCHamide-1 receptor): enables, IDA PMID:14555656
- AstA-R1 (Allatostatin A receptor 1): enables, IPI with AstA PMID:11527383; ISS PMID:10908591
- AstC-R2 (Allatostatin C receptor 2): enables, IDA PMID:12167655; IDA PMID:14555656
- AstC-R1 (Allatostatin C receptor 1): enables, IDA PMID:12167655; IDA PMID:14555656
- AstA-R2 (Allatostatin A receptor 2): enables, IPI with AstA PMID:11527383; ISS PMID:10908591

Shown not to apply (1):
- CCHa1-R : enables, IDA PMID:21110953
